# stomach hemorrhage

Organism: Mus musculus
Source: Mouse Genome Informatics, Mammalian Phenotype annotations of single-gene genotypes

bleeding into the stomach

Genes whose perturbation gives this phenotype (1):
- Fga (fibrinogen alpha chain): Fga<tm1Jld>/Fga<tm1Jld> PMID:8929539

Identifier: MP:0031153
Synonyms: gastric bleeding; gastric haemorrhage; gastric hemorrhage; stomach bleeding; stomach haemorrhage
Parent terms: is a gastrointestinal hemorrhage
